NCOA3 (nuclear receptor coactivator 3)
Homo sapiens, ChEA3 tissue library, lymphatic

Content: genes co-expressed with the factor in samples of this tissue

Co-expressed genes (300):
TRIM38, TMEM154, CNTRL, ZNF737, ZNF506, TLR6, ZNF66, CHD2, TLR1, JMJD1C, ZNF594, SCAF11, RESF1, GVINP1, SP100, TUT4, ANKRD12, PARP15, ATF7IP, LPAR5, ITPR1, MYCBP2, ITSN2, ANKRD44, USF3,
LNPEP, RP11-34E5.4, STX7, SETX, ZNF585A, PRRC2C, PTPN2P1, ZNF253, TNRC6B, ZNF587P1, ZNF860, CTC-281F24.3, INPP5D, BOD1L1, USP34, PHC3, ZSCAN12, SP140, ZNF233, ZNF234, PARP14, SPG11, BPTF, TMED8, ATP2B1,
TLR7, DOCK8, DOCK10, BTBD6P1, CYSLTR1, AFF3, ATP9B, TCEANC2, KDM4C, DEPDC5, ODCP, BRD10, TRAF3, VPS13B, ZNF107, VPS13C, KMT2A, TMEM131, ARID1B, CENPC, MARCHF1, ZNF708, ZNF33A, DCLRE1C, CCDC141,
UGT8, WDFY4, ZNF226, NSUN4, ZNF493, FAM13B, FCHSD2, GRK3, ZNF430, DDX6, ZNF207, TYW5, ZNF826P, BANK1, TMEM182, EP300, AMPD3, DOCK11, ZNF527, ZNF141, MS4A1, LRRC18, HLA-DQA1, CD180, ZNF585B,
ASH1L, CHD7, BLOC1S6, CYB5R4, PLEKHG7, MORC3, MAP3K1, POU5F2, FMNL3, ZNF619, SP110, ZNF791, TNRC18P1, PRDM2, SLC2A11, COL19A1, ST6GAL1, DOCK2, SMG1, BCL2, TTC34, CNOT1, LAPTM5, FNDC9, DENND4A,
SETD2, ZNF551, MARF1, RHBDD1, GS1-124K5.2, CTD-2245F17.3, ARID1A, ZC3H12D, C4orf36, ZNF726, HTN3, TMEM131L, ZNF268, DMXL1, ADAM28, PAX5, BTBD18, CD80, REL, TRAK1, SETBP1, SLC60A2, CD74, PPP5D1P, CD37,
SP140L, RP11-10L12.2, TRANK1, CYB5R5, CIITA, DENND3, AKAP11, ZNF418, ESCO1, PDE6A, ZNF100, RIPOR2, ZNF407, SHOC2, XRN1, KMT2C, AC002400.1, RHBDF2, NSD1, AC140076.1, KMT2E, BTN2A2, GLYATL1B, MAST3, MICAL3,
AGO3, CTB-133G6.1, NUP153, DBNL, ZNF660, AL354828.2, ZNF217, RP11-391L3.5, AC109486.1, ZFC3H1, SIPA1L3, ZBTB24, ORC4, TTC21A, PCF11, ZNF814, C12orf42, STRBP, RHD, IFNLR1, SRRM2, HUWE1, ZNF675, TLE3, DDHD1,
PRKCE, KDM5A, RP11-44D5.1, ZNF480, ZNF782, PHF3, EMSY, FLACC1, MTND5P5, TUT7, TEX35, ZNF568, RPL9P33, SYNRG, FCMR, FP325331.1, SLC4A5, RALGPS2, PRAG1, BTLA, SMG1P3, TNFRSF13C, SEL1L3, SLC38A1, PIK3C2B,
CLEC16A, ZNF790, ZNF626, PHIP, YES1P1, KCNH8, POU2F1, NIPBL, IKZF3, KLF8, CRYBB2P1, PLEKHF2, ZNF91, ALG11, WDPCP, USP37, TRIM22, LRRC37A4P, SON, ZNF415P1, AP002381.2, OLA1P3, CRLF3, PXK, ORAI2,
FCRL1, HLA-DOA, KMT2D, ZNF43, ADAMTSL3, RP11-767N6.2, SHPRH, KRT18P57, ZNF852, POLH, ZNF227, RBL1, ZNF257, MAP3K9, LPIN1, XKR9, DOP1A, RP11-564A8.4, ZNF621, ZNF236, MIDEAS, ZNF827, TMEM78, GGA2, KANSL1,
GSG1, TRAF5, RAB30, RP4-682C21.2, RP11-480N24.4, OR52P1, PRR14L, RP11-307A17.2, USP24, ZNF793, EIF4EP1, AC010086.1, TBC1D5, C12orf76, MTND1P10, ZNF7, ELK4, BCAS4, GPR52, CEP350, SMC6, ZNF776, ZDHHC4P1, WNT16, MORC4
